Organism: Mus musculus
Source: Mouse Genome Informatics, Mammalian Phenotype annotations of single-gene genotypes

Genes whose perturbation gives this phenotype (40):
- Abhd5 (abhydrolase domain containing 5): Abhd5<tm1.1Rze>/Abhd5<tm1.1Rze> PMID:20023287
- Scd2 (stearoyl-Coenzyme A desaturase 2): Scd2<tm1Myz>/Scd2<tm1Myz> PMID:16118274
- Scd1 (stearoyl-Coenzyme A desaturase 1): Scd1<ab>/Scd1<ab> PMID:5924301
- Wdr48 (WD repeat domain 48): Wdr48<Gt(CSD197)Byg>/Wdr48<+> PMID:24001775
- Mir205 (microRNA 205): Mir205<tm1.2Yir>/Mir205<tm1.2Yir> PMID:23974039
- F2rl1 (F2R like trypsin receptor 1): F2rl1<tm1Cgh>/F2rl1<tm1Cgh> PMID:16691196
- Ifng (interferon gamma): Ifng<tm1Ts>/Ifng<tm1Ts> PMID:10383743
- Cysltr2 (cysteinyl leukotriene receptor 2): Cysltr2<tm1Ykn>/Cysltr2<tm1Ykn> PMID:22416124
- Itgb4 (integrin beta 4): Itgb4<tm1Efu>/Itgb4<tm1Efu> PMID:8707838
- Flg (filaggrin): Flg<ft>/Flg<ft> PMID:23844115
- Col5a2 (collagen, type V, alpha 2): Col5a2<tm1.2Dgr>/Col5a2<+> PMID:25987251
- Cd47 (CD47 antigen (Rh-related antigen, integrin-associated signal transducer)): Cd47<tm1Fpl>/Cd47<tm1Fpl> PMID:17293482
- Cdkn2a (cyclin dependent kinase inhibitor 2A): Cdkn2a<tm1Rdp>/Cdkn2a<tm1Rdp> PMID:11551927
- Chuk (conserved helix-loop-helix ubiquitous kinase): Chuk<tm1Mka>/Chuk<tm1Mka> PMID:10195896
- Il4 (interleukin 4): Il4<tm1Cgn>/Il4<tm1Cgn> PMID:20147633
- Gata1 (GATA binding protein 1): Gata1<tm6Sho>/Gata1<tm6Sho> PMID:22416124
- Cdh5 (cadherin 5): Cdh5<tm3(Cdh5/Ctnna1)Dvst>/Cdh5<tm3(Cdh5/Ctnna1)Dvst> PMID:21857650
- Mir21a (microRNA 21a): Mir21a<tm1Yoli>/Mir21a<tm1Yoli> PMID:21646541
- Rassf9 (Ras association (RalGDS/AF-6) domain family (N-terminal) member 9): Rassf9<Tg(PDLIM7*)2Cml>/Rassf9<Tg(PDLIM7*)2Cml> PMID:21445300
- Tincr (TINCR ubiquitin domain containing): Tincr<em1Kei>/Tincr<em1Kei> PMID:34351912
- Sgpp1 (sphingosine-1-phosphate phosphatase 1): Sgpp1<tm1(KOMP)Vlcg>/Sgpp1<tm1(KOMP)Vlcg> PMID:23637227
- Thbs1 (thrombospondin 1): Thbs1<tm1Hyn>/Thbs1<tm1Hyn> PMID:17293482
- Ctnna1 (catenin alpha 1): Ctnna1<tm1Efu>/Ctnna1<tm1Efu> PMID:18809908
- Nin (ninein): Nin<tm1d(EUCOMM)Hmgu>/Nin<tm1d(EUCOMM)Hmgu> PMID:30923192
- Ltc4s (leukotriene C4 synthase): Ltc4s<tm1Blam>/Ltc4s<tm1Blam> PMID:22416124
- Zdhhc21 (zinc finger, DHHC domain containing 21): Zdhhc21<dep>/Zdhhc21<dep> PMID:19956733
- Acer1 (alkaline ceramidase 1): Acer1<tm1(KOMP)Vlcg>/Acer1<tm1(KOMP)Vlcg> PMID:29056331
- Jdp2 (Jun dimerization protein 2): Jdp2<tm1Kkyo>/Jdp2<tm1Kkyo> PMID:20802531
- Trex2 (three prime repair exonuclease 2): Trex2<tm1.2Coso>/Trex2<tm1.2Coso> PMID:19654293; Trex2<tm1.2Coso>/Y PMID:19654293
- Gsdma3 (gasdermin A3): Gsdma3<Ae>/Gsdma3<Ae> PMID:22155111; Gsdma3<Ae>/Gsdma3<+> PMID:22155111
- Dgkd (diacylglycerol kinase, delta): Dgkd<tm1Mtop>/Dgkd<tm1Mtop> PMID:17021016
- Cdkn1a (cyclin dependent kinase inhibitor 1A): Cdkn1a<tm1Tyj>/Cdkn1a<tm1Tyj> PMID:11551927
- Slc27a4 (solute carrier family 27 (fatty acid transporter), member 4): Slc27a4<tm1.1Wsr>/Slc27a4<tm1.1Wsr> PMID:12821645
- Trp63 (transformation related protein 63): Trp63<tm2Brd>/Trp63<tm2Brd> PMID:10227293; Trp63<tm1Brd>/Trp63<tm1Brd> PMID:10227293; Trp63<tm1.1Elrf>/Trp63<tm1.1Elrf> PMID:19570515; 1 more
- Jup (junction plakoglobin): Jup<tm1.1Chen>/Jup<tm1.1Chen> PMID:25705887
- Klk6 (kallikrein related-peptidase 6): Klk6<tm1Gsot>/Klk6<tm1Gsot> PMID:30137206
- Fbn1 (fibrillin 1): Fbn1<Tsk>/Fbn1<+> PMID:11168809
- Adamts17 (ADAM metallopeptidase with thrombospondin type 1 motif 17): Adamts17<tm1.2Taks>/Adamts17<tm1.2Taks> PMID:31201465
- Tgm3 (transglutaminase 3, E polypeptide): Tgm3<tm1Sjo>/Tgm3<tm1Sjo> PMID:22496784
- Snap29 (synaptosomal-associated protein 29): Snap29<tm1b(EUCOMM)Wtsi>/Snap29<tm1b(EUCOMM)Wtsi> PMID:26747696

Further genes annotated to more specific terms (252):
Abca12 Abcg2 Ackr2 Adam17 Adam9 Adamts2 Adm Ahr Aldh18a1 Aldh3a2 Alox12 Alox12b Alox15 Aloxe3 Arih2 Arl6ip5 Aspn Atp7a Baiap2 Bcl11b Blmh Brca1 C9orf72 Cacna1c Card11
Card14 Casp14 Casp3 Cd109 Cd151 Cd44 Cdkn1b Cebpb Cers3 Chst14 Cldn1 Clec10a Clec1b Clic4 Clpp Cmtm4 Col14a1 Col17a1 Col1a1 Col3a1 Col5a1 Cst6 Ctse Ctsl Cyld
Cyp26b1 Cyp27b1 Cyp4f39 Dact2 Dcn Ddb2 Dgat2 Diaph1 Dpt Dsc1 Dse Dsg2 Dsg3 Dsg4 E2f1 Elovl1 Elovl3 Elovl4 Entpd3 Eppk1 Eps15 Ercc2 Ercc5 Ercc6 Ercc8
Ereg Esr2 exf F5 Fabp5 Fads2 Fasl Fech Fermt1 Fga Fgl1 Fgr Foxo3 Foxp3 Fto Gab1 Gadd45a Gba1 Gja1 Gpx8 Grhl3 Gt(ROSA)26Sor Hic1 Hmgn1 Hspg2
Ifih1 Ifnk Ift27 Ikbkg Il17c Il17ra Il17re Il1rn Il31 Il36rn Ilk Irf2 Irf6 Itgb1 Itgb2 Itgb3 Itih5 Jak1 Kcnt1 Kdf1 Kitl Klf10 Klf4 Kprp Krt1
Krt10 Krt14 Krt16 Krt2 Krt76 Krt9 Lamc2 Lgals7 Lgr4 Loricrin Lox Lrig1 Ltbp4 Lum Map3k6 Mc1r Mefv Mia3 Mirc35hg Mme Mpzl3 Mrgprx1 Mta2 Naaa Ndfip1
Nfkbia Nfkbiz Nipal4 Nlrp3 Nos2 Nsmaf oed Ogn Ovol1 P3h3 P3h4 Paqr3 Pdgfrb Pkp1 Pkp3 Pla1a Pla2g4e Plcg2 Plec Plg Plgrkt Pnpla1 Polb Polh Ppard
Ppib Ppm1a Ppp1r13l Prdx1 Prnp Prss8 Psmb10 Pstpip2 Ptges3 Ptpn6 Rag1 Rag2 Ramp2 Rarg Rel Relb Rhbdf2 Ripk4 Ro60 Robo4 Sav1 Sbsn Scara5 Scarf1 Scn9a
Sdr9c7 seb Selp Sfn Sh3bp2 Sharpin Shh Slc30a4 Slc33a1 Slc35e1 Slurp1 Slurp2 Smad3 Snx11 Socs1 Spink5 St14 Stard7 Stat6 Tac2 Tax1bp1 Tbk1 Tcrd Tgfb1 Tgm1
Thbs2 Tinf2 Tmem79 Tmprss11f Tmprss13 Tnf Tnfrsf1a Tnxb Tom1l2 Top3b Traf3ip2 Treml1 Trex1 Trim21 Trp53 Trpv1 Trpv3 Trpv4 Tuft1 Tyr Uros Vdr Wdr1 Xpc Zdhhc2
Zfp36 Zfp750

Phenotype: abnormal skin physiology
any functional anomaly of the membranous protective covering of the body
Identifier: MP:0005501
Parent terms: is a integument phenotype
Child terms with annotated genes: skin photosensitivity (7); increased sensitivity to skin irradiation (9); decreased sensitivity to skin irradiation (5); impaired skin barrier function (67); abnormal keratinocyte physiology (78); skin inflammation (108); abnormal skin tensile strength (32); phototoxicity (3); abnormal skin exfoliation (2); abnormal pruritus (11); abnormal epidermal stem cell physiology (2); skin hemorrhage (12); abnormal sebocyte physiology (1)
